Set: OCUM-1
Species: Homo sapiens
Database: Harmonizome dataset Sanger Dependency Map Cancer Cell Line Proteomics
Description: cell line derived from Gastric Carcinoma Tumour (Cell Model Passports, SIDM00568)
Link: https://cellmodelpassports.sanger.ac.uk/passports/SIDM00568
Set type: cell line
Association: gene-cell line associations by differential expression of genes across cell lines
Measurement: protein expression by mass spectrometry

Higher abundance (99):
ACY1 ADPGK AIFM1 AK3 ALDH3A1 ALG5 ANO1 ANXA4 ARF6 ASL AUH BAIAP2L1 BDH1 BKGD CAMK2D CAMSAP2 CCNB1 CDC42BPB CEACAM1 CEP250 CES2 CIB1 CLN6 CMPK1 COL10A1
COX6A1 COX6B1 CPT2 CRYL1 CSK CSTB CYB5B DDAH1 DLD DLST ECHDC1 EPB41L1 ETFDH FAM169A FLG FRRS1 GALC GCLC GDA GGH GMDS GMPR2 GPC2 GPX2 GSKIP
HDHD3 HELLS HEXA HOOK3 IBA57 INF2 KIF13B LAMP1 LAMTOR2 LAMTOR5 LBR LGALS3 LGMN LMO7 LOC101060177 MCU MLEC MPI MPST MVP NDUFA7 NR4A2 PARP4 PCK2 PKM
PLBD1 POLA1 POMT2 PON2 PPA2 PPCDC PRRC2B RAB10 RALA RNASET2 RNPEP S100A4 SCAMP2 SEPHS2 SERPINB5 SIAE SLK SUCLA2 TST TUFM UROS VN1R110P VWA8 ZNF318

Lower abundance (100):
- ABI2 (abl interactor 2)
- ACTL6B (actin like 6B)
- ANKRD27 (ankyrin repeat domain 27)
- ANXA8 (annexin A8)
- ARAP1 (ArfGAP with RhoGAP domain, ankyrin repeat and PH domain 1)
- ATG2B (autophagy related 2B)
- BIN2 (bridging integrator 2)
- CCDC126 (coiled-coil domain containing 126)
- CCDC167 (coiled-coil domain containing 167)
- CCDC50 (coiled-coil domain containing 50)
- CCNYL1 (cyclin Y like 1)
- CHAF1B (chromatin assembly factor 1 subunit B)
- CHPF (chondroitin polymerizing factor)
- CLPTM1 (CLPTM1 regulator of GABA type A receptor forward trafficking)
- COPS7B (COP9 signalosome subunit 7B)
- DBN1 (drebrin 1)
- DDX5 (DEAD-box helicase 5)
- DHFR (dihydrofolate reductase)
- DHX40 (DEAH-box helicase 40)
- DNAJB4 (DnaJ heat shock protein family (Hsp40) member B4)
- DUT (deoxyuridine triphosphatase)
- ENAH (ENAH actin regulator)
- EP400 (E1A binding protein p400)
- FILIP1 (filamin A interacting protein 1)
- FKBP8 (FKBP prolyl isomerase 8)
- FOXK2 (forkhead box K2)
- GABARAPL2 (GABA type A receptor associated protein like 2)
- GCG (glucagon)
- GINS1 (GINS complex subunit 1)
- GMEB2 (glucocorticoid modulatory element binding protein 2)
- HAT1 (histone acetyltransferase 1)
- HMCES (5-hydroxymethylcytosine binding, ES cell specific)
- HNRNPDL (heterogeneous nuclear ribonucleoprotein D like)
- HNRNPH1 (heterogeneous nuclear ribonucleoprotein H1)
- IGSF8 (immunoglobulin superfamily member 8)
- IL6ST (interleukin 6 cytokine family signal transducer)
- ISY1 (ISY1 spliceosome associated protein)
- ITGB8 (integrin subunit beta 8)
- KIAA1191 (KIAA1191)
- KPNA2 (karyopherin subunit alpha 2)
- LAMA1 (laminin subunit alpha 1)
- LOC101927523
- MAGED2 (MAGE family member D2)
- MCM2 (minichromosome maintenance complex component 2)
- MCM7 (minichromosome maintenance complex component 7)
- MCRIP2 (MAPK regulated corepressor interacting protein 2)
- MDP1 (magnesium dependent phosphatase 1)
- MEAF6 (MYST/Esa1 associated factor 6)
- MKI67 (marker of proliferation Ki-67)
- MPC2 (mitochondrial pyruvate carrier 2)
- MSH6 (mutS homolog 6)
- MTMR12 (myotubularin related protein 12)
- NAA35 (N-alpha-acetyltransferase 35, NatC auxiliary subunit)
- NKAP (NFKB activating protein)
- NSMCE4A (NSE4A component of SMC5/6 complex)
- NUCB2 (nucleobindin 2)
- OARD1 (O-acyl-ADP-ribose deacylase 1)
- PDCL (phosducin like)
- PHF3 (PHD finger protein 3)
- POLA2 (DNA polymerase alpha 2, accessory subunit)
- POLR3E (RNA polymerase III subunit E)
- PPP1R18 (protein phosphatase 1 regulatory subunit 18)
- PPP6C (protein phosphatase 6 catalytic subunit)
- PRAF2 (PRA1 domain family member 2)
- PROS1 (protein S)
- PRPF38A (pre-mRNA processing factor 38A)
- PSIP1 (PC4 and SRSF1 interacting protein 1)
- QPRT (quinolinate phosphoribosyltransferase)
- QRICH1 (glutamine rich 1)
- REXO4 (RNA exonuclease 4)
- RFC2 (replication factor C subunit 2)
- RFC4 (replication factor C subunit 4)
- RPAP3 (RNA polymerase II associated protein 3)
- RPS27 (ribosomal protein S27)
- SEZ6L2 (seizure related 6 homolog like 2)
- SH3BP4 (SH3 domain binding protein 4)
- SLC35B2 (solute carrier family 35 member B2)
- SLC7A3 (solute carrier family 7 member 3)
- SMARCB1 (SWI/SNF related BAF chromatin remodeling complex subunit B1)
- SMARCE1 (SWI/SNF related BAF chromatin remodeling complex subunit E1)
- SMC2 (structural maintenance of chromosomes 2)
- SPATA16 (spermatogenesis associated 16)
- SRPK2 (SRSF protein kinase 2)
- SS18L1 (SS18L1 subunit of BAF chromatin remodeling complex)
- STIM2 (stromal interaction molecule 2)
- STXBP5 (syntaxin binding protein 5)
- SUGP2 (SURP and G-patch domain containing 2)
- SWAP70 (switching B cell complex subunit SWAP70)
- TAB2 (TGF-beta activated kinase 1 (MAP3K7) binding protein 2)
- TAF10 (TATA-box binding protein associated factor 10)
- TAF9B (TATA-box binding protein associated factor 9b)
- TFRC (transferrin receptor)
- TMEM33 (transmembrane protein 33)
- TSEN34 (tRNA splicing endonuclease subunit 34)
- UHRF1 (ubiquitin like with PHD and ring finger domains 1)
- USP11 (ubiquitin specific peptidase 11)
- XPO6 (exportin 6)
- ZBTB21 (zinc finger and BTB domain containing 21)
- ZFAND3 (zinc finger AN1-type containing 3)
- ZMYM3 (zinc finger MYM-type containing 3)
